HIPK2 (homeodomain interacting protein kinase 2)
Homo sapiens, KEA3, PhosphoSitePlus 2021 library

Content: substrates from PhosphoSitePlus

Substrates (23):
EP300, KLF3, MECP2, PPM1D, SIAH2, CBX4, RUNX1, TP63, CTBP1, SPAST, CTBP2, TLE1, HMGA1, NOTCH1, CEBPB, ELF4, CREB1, TP53, ZBTB4, SIRT1, PML, HIPK2, CDKN1B
